Anatomic Associations WormBase 2018
Organism: Caenorhabditis elegans
Source: WormEnrichr
Each entry lists genes associated with an anatomical structure.

## M.dlp(WBbt:0007165)
Genes: hlh-8, fozi-1, lin-12, mls-2, let-381

## M.drp(WBbt:0007173)
Genes: hlh-8, fozi-1, lin-12, mls-2, let-381

## M.v(WBbt:0007177)
Genes: hlh-8, inx-3, fozi-1, mls-2, let-60

## ut1(WBbt:0006785)
Genes: ser-2, pes-8, itr-1, ina-1, sca-1, nhx-3

## ut2(WBbt:0006786)
Genes: ser-2, pes-8, aff-1, itr-1, ina-1, sca-1, Y18D10A.23, ceh-63

## seminal vesicle(WBbt:0006870)
Genes: K09C8.2, ins-31, itr-1, ddo-3, try-5

## PDEsoR(WBbt:0004368)
Genes: unc-53, unc-129, inx-12, ptr-10, ztf-6, tkr-1

## PDEsoL(WBbt:0004369)
Genes: unc-53, unc-129, inx-12, ptr-10, ztf-6, tkr-1

## gon male vdef(WBbt:0008202)
Genes: plc-3, itr-1, lin-29, B0207.5, try-5

## R6stR(WBbt:0004008)
Genes: ram-5, sin-3, mab-21, mab-7, unc-130, plx-2

## R6stL(WBbt:0004010)
Genes: ram-5, sin-3, mab-21, mab-7, unc-130, plx-2

## R3stR(WBbt:0004031)
Genes: ram-5, sin-3, mab-7, unc-130, plx-2

## R3stL(WBbt:0004032)
Genes: ram-5, sin-3, mab-7, unc-130, plx-2

## AWC-ON(WBbt:0005832)
Genes: srt-26, srt-28, srt-29, mir-71, slo-2, slo-1, str-2

## mu int L(WBbt:0003833)
Genes: nid-1, pha-4, snr-5, pal-1, dhhc-4

